Organism: Homo sapiens
Source: Harmonizome dataset GO Biological Process Annotations 2015
Set type: biological process

Genes (16):
TREM2 NOD2 CCR7 NOD1 TAPBPL SLC11A1 PYCARD CCL19 THBS1 CD74 HLA-DOB ABCB5 HLA-DOA CCL21 TAP2 WAS

Gene list: regulation of antigen processing and presentation
Any process that modulates the frequency, rate, or extent of antigen processing and presentation. (Gene Ontology, GO_0002577)
Link: http://amigo.geneontology.org/amigo/term/GO:0002577
